Malaria
Homo sapiens, Harmonizome dataset GWAS Catalog SNP-Phenotype Associations

A parasitic protozoa infectious disease characterized as a vector-borne infectious disease caused by the presence of protozoan parasites of the genus Plasmodium in the red blood cells, transmitted from an infected to an uninfected individual by the bite of anopheline mosquitoes, and characterized by periodic attacks of chills and fever that coincide with mass destruction of blood cells and the release of toxic substances by the parasite at the end of each reproductive cycle. (Human Disease Ontology, DOID_12365)

Link: https://www.ebi.ac.uk/gwas/search?query=Malaria
Set type: phenotype
Association: gene-phenotype associations by manual GWAS curation
Measurement: genetic association by data aggregation from genome-wide association and other genetic association studies

Genes (6):
- ABO (ABO, alpha 1-3-N-acetylgalactosaminyltransferase and alpha 1-3-galactosyltransferase)
- OR51F1 (olfactory receptor family 51 subfamily F member 1)
- ATP2B4 (ATPase plasma membrane Ca2+ transporting 4)
- CDH13 (cadherin 13)
- ZNF804A (zinc finger protein 804A)
- DDC (dopa decarboxylase)
